Organism: Mus musculus
Source: Mouse Genome Informatics, Mammalian Phenotype annotations of single-gene genotypes

Genes whose perturbation gives this phenotype (1):
- Zfp423 (zinc finger protein 423): Zfp423<tm1Reed>/Zfp423<tm1Reed> PMID:17524391

Phenotype: abnormal cerebellum lateral hemisphere morphology
any structural anomaly of the most lateral paired regions of the cerebellum; the lateral zone receives input from the parietal cortex via pontocerebellar mossy fibers regarding the location and position of the body and integrates input signals with indications of muscle activity
Identifier: MP:0009965
Synonyms: abnormal cerebellum lateral zone morphology; abnormal cerebrocerebellum morphology
Parent terms: is a abnormal cerebellar hemisphere morphology
